mitotic spindle
Candidozyma auris, Gene Ontology annotations

A spindle that forms as part of mitosis. Mitotic and meiotic spindles contain distinctive complements of proteins associated with microtubules.

Identifier: GO:0072686
Parent terms: is a spindle
Child terms with annotated genes: mitotic spindle astral microtubule (3); mitotic spindle pole (1); mitotic spindle midzone (13); mitotic spindle microtubule (3)
Aspect: cellular component
Evidence codes: IEA electronic annotation

Genes annotated directly: located in, IEA (20):
- B9J08_001868
- B9J08_004970
- B9J08_000130
- B9J08_003424
- B9J08_002322
- B9J08_005202
- B9J08_003034
- B9J08_000801
- CJI97_004054
- CJI97_002797
- CJI97_000802
- B9J08_000417
- B9J08_003969
- CJI97_000452
- B9J08_002743
- B9J08_000141
- B9J08_000452
- CJI97_000135
- CJI97_005285
- B9J08_002403

Further genes annotated to more specific terms (11):
B9J08_002467, B9J08_000480, B9J08_003856, B9J08_000946, B9J08_000970, B9J08_002497, B9J08_001348, B9J08_005136, B9J08_003387, B9J08_003878, B9J08_004705
